Organism: Homo sapiens
Source: MSigDB 2026.2.Hs, Human Phenotype Ontology

Members (150):
- WDR37 (WD repeat domain 37)
- RRAGC (Ras related GTP binding C)
- DOHH (deoxyhypusine hydroxylase)
- FBN1 (fibrillin 1)
- TTR (transthyretin)
- DES (desmin)
- NEK9 (NIMA related kinase 9)
- LAMP2 (lysosome associated membrane protein 2)
- UGGT1 (UDP-glucose glycoprotein glucosyltransferase 1)
- ACADVL (acyl-CoA dehydrogenase very long chain)
- LMOD3 (leiomodin 3)
- COX5A (cytochrome c oxidase subunit 5A)
- KCNQ1 (potassium voltage-gated channel subfamily Q member 1)
- ENPP1 (ectonucleotide pyrophosphatase/phosphodiesterase 1)
- GBA1 (glucosylceramidase beta 1)
- GATB (glutamyl-tRNA amidotransferase subunit B)
- PRKG1 (protein kinase cGMP-dependent 1)
- ESAM (endothelial cell adhesion molecule)
- FIG4 (FIG4 phosphoinositide 5-phosphatase)
- ACTA1 (actin alpha 1, skeletal muscle)
- MTTP (microsomal triglyceride transfer protein)
- LOX (lysyl oxidase)
- PEX7 (peroxisomal biogenesis factor 7)
- STX1A (syntaxin 1A)
- IFIH1 (interferon induced with helicase C domain 1)
- MED16 (mediator complex subunit 16)
- B3GAT3 (beta-1,3-glucuronyltransferase 3)
- LIMK1 (LIM domain kinase 1)
- NEXN (nexilin F-actin binding protein)
- TET3 (tet methylcytosine dioxygenase 3)
- KLHL41 (kelch like family member 41)
- CLXN (calaxin)
- APOA1 (apolipoprotein A1)
- RFC2 (replication factor C subunit 2)
- HEY2 (hes related family bHLH transcription factor with YRPW motif 2)
- ACTA2 (actin alpha 2, smooth muscle)
- TREX1 (three prime repair exonuclease 1)
- HSD17B10 (hydroxysteroid 17-beta dehydrogenase 10)
- JUP (junction plakoglobin)
- MYBPC3 (myosin binding protein C3)
- OXCT1 (3-oxoacid CoA-transferase 1)
- KCNJ8 (potassium inwardly rectifying channel subfamily J member 8)
- PAM16 (presequence translocase associated motor 16)
- HFE (homeostatic iron regulator)
- METTL27 (methyltransferase like 27)
- LDB3 (LIM domain binding 3)
- NDUFC2 (NADH:ubiquinone oxidoreductase subunit C2)
- PHYH (phytanoyl-CoA 2-hydroxylase)
- ABCC9 (ATP binding cassette subfamily C member 9)
- SLC29A3 (solute carrier family 29 member 3)
- ASXL1 (ASXL transcriptional regulator 1)
- MYH11 (myosin heavy chain 11)
- NAGLU (N-acetyl-alpha-glucosaminidase)
- FOXE3 (forkhead box E3)
- VAC14 (VAC14 component of PIKFYVE complex)
- GINS3 (GINS complex subunit 3)
- NRAP (nebulin related anchoring protein)
- HYMAI (hydatidiform mole associated and imprinted)
- GNPTAB (N-acetylglucosamine-1-phosphate transferase subunits alpha and beta)
- FUCA1 (alpha-L-fucosidase 1)
- SCO2 (synthesis of cytochrome C oxidase 2)
- NEB (nebulin)
- ADAR (adenosine deaminase RNA specific)
- C1QBP (complement C1q binding protein)
- ABCC6 (ATP binding cassette subfamily C member 6)
- PGM1 (phosphoglucomutase 1)
- BAZ1B (bromodomain adjacent to zinc finger domain 1B)
- PRKAG2 (protein kinase AMP-activated non-catalytic subunit gamma 2)
- LSM11 (LSM11, U7 small nuclear RNA associated)
- SMAD2 (SMAD family member 2)
- ALPK3 (alpha kinase 3)
- PLAGL1 (PLAG1 like zinc finger 1)
- AARS2 (alanyl-tRNA synthetase 2, mitochondrial)
- SDHA (succinate dehydrogenase complex flavoprotein subunit A)
- TGFB3 (transforming growth factor beta 3)
- DSP (desmoplakin)
- CPT1A (carnitine palmitoyltransferase 1A)
- LYN (LYN proto-oncogene, Src family tyrosine kinase)
- RNASEH2A (ribonuclease H2 subunit A)
- THSD4 (thrombospondin type 1 domain containing 4)
- MAT2A (methionine adenosyltransferase 2A)
- TGFBR2 (transforming growth factor beta receptor 2)
- CLIP2 (CAP-Gly domain containing linker protein 2)
- STAT2 (signal transducer and activator of transcription 2)
- PSMB8 (proteasome 20S subunit beta 8)
- TRIM37 (tripartite motif containing 37)
- VPS37D (VPS37D subunit of ESCRT-I)
- KDM2B (lysine demethylase 2B)
- BMP6 (bone morphogenetic protein 6)
- GTF2IRD1 (GTF2I repeat domain containing 1)
- NDUFB7 (NADH:ubiquinone oxidoreductase subunit B7)
- COX6B1 (cytochrome c oxidase subunit 6B1)
- BMP2 (bone morphogenetic protein 2)
- SLC17A5 (solute carrier family 17 member 5)
- NEU1 (neuraminidase 1)
- BUD23 (BUD23 rRNA methyltransferase and ribosome maturation factor)
- SLC31A1 (solute carrier family 31 member 1)
- TBL2 (transducin beta like 2)
- GTF2I (general transcription factor IIi)
- MYLK (myosin light chain kinase)
- SAMHD1 (SAM and HD domain containing deoxynucleoside triphosphate triphosphohydrolase 1)
- MTO1 (mitochondrial tRNA translation optimization 1)
- FHL1 (four and a half LIM domains 1)
- MOGS (mannosyl-oligosaccharide glucosidase)
- NAGA (alpha-N-acetylgalactosaminidase)
- TGFB2 (transforming growth factor beta 2)
- ACADM (acyl-CoA dehydrogenase medium chain)
- GAA (alpha glucosidase)
- NAA10 (N-alpha-acetyltransferase 10, NatA catalytic subunit)
- KCNQ1OT1 (KCNQ1 opposite strand/antisense transcript 1)
- SLC22A5 (solute carrier family 22 member 5)
- FLVCR1 (FLVCR choline and heme transporter 1)
- DYSF (dysferlin)
- TAPT1 (transmembrane anterior posterior transformation 1)
- SMAD4 (SMAD family member 4)
- RBSN (rabenosyn, RAB effector)
- CPT2 (carnitine palmitoyltransferase 2)
- PLXND1 (plexin D1)
- RNASEH2C (ribonuclease H2 subunit C)
- TGFBR1 (transforming growth factor beta receptor 1)
- CLIC2 (CLIC family member 2)
- KLHL40 (kelch like family member 40)
- CACNA1C (calcium voltage-gated channel subunit alpha1 C)
- SMAD3 (SMAD family member 3)
- ZIC3 (Zic family zinc finger 3)
- EIF4H (eukaryotic translation initiation factor 4H)
- TMEM270 (transmembrane protein 270)
- FKBP6 (FKBP prolyl isomerase family member 6 (inactive))
- NCF1 (neutrophil cytosolic factor 1)
- PRKAR1A (protein kinase cAMP-dependent type I regulatory subunit alpha)
- FOCAD (focadhesin)
- NONO (non-POU domain containing octamer binding)
- IGF2 (insulin like growth factor 2)
- RNASEH2B (ribonuclease H2 subunit B)
- CHST3 (carbohydrate sulfotransferase 3)
- EFEMP2 (EGF-like fibulin extracellular matrix protein 2)
- DNAJC30 (DnaJ heat shock protein family (Hsp40) member C30)
- PIGS (phosphatidylinositol glycan anchor biosynthesis class S)
- NIPBL (NIPBL cohesin loading factor)
- PSMB9 (proteasome 20S subunit beta 9)
- MT-CYB (mitochondrially encoded cytochrome b)
- HEXB (hexosaminidase subunit beta)
- RNU7-1 (RNA, U7 small nuclear 1)
- MFAP5 (microfibril associated protein 5)
- ELN (elastin)
- DAND5 (DAN domain BMP antagonist family member 5)
- CDKN1C (cyclin dependent kinase inhibitor 1C)
- ACTN2 (actinin alpha 2)
- GTF2IRD2 (GTF2I repeat domain containing 2)
- HBB (hemoglobin subunit beta)

Set: HP_CARDIOMEGALY
Cardiomegaly. Increased size of the heart, clinically defined as an increased transverse diameter of the cardiac silhouette that is greater than or equal to 50% of the transverse diameter of the chest (increased cardiothoracic ratio) on a posterior-anterior projection of a chest radiograph or a computed tomography. [https://orcid.org/0000-0002-0736-9199, PMID:31194436]
Exact source: HP:0001640
